Organism: Homo sapiens
Source: Harmonizome dataset GeneRIF Biological Term Annotations
Set type: biological term
Association: gene-biological term associations from literature-supported statements describing functions of genes
Measurement: association by literature curation

Genes (8):
BDKRB1 TNNI3 BDKRB2 MYH9 ANXA11 DEFB4A SLC8A3 KCNIP3

Gene set: ca2regulated
